Organism: Caenorhabditis elegans
Source: Gene Ontology annotations
Aspect: biological process
Evidence codes: IBA biological aspect of ancestor

Genes annotated directly (1):
- mmcm-1 (putative methylmalonyl-CoA mutase, mitochondrial): involved in, IBA

GO term: propionyl-CoA catabolic process
The chemical reactions and pathways resulting in the breakdown of propionyl-CoA.
Identifier: GO:1902859
Synonyms: propionyl-CoA breakdown; propionyl-CoA catabolism; propionyl-CoA degradation
Parent terms: is a fatty-acyl-CoA catabolic process; is a propionyl-CoA metabolic process
